response to rapamycin
Mus musculus, Gene Ontology annotations

Any process that results in a change in state or activity of a cell or an organism (in terms of movement, secretion, enzyme production, gene expression, etc.) as a result of a rapamycin stimulus.

Identifier: GO:1901355
Parent terms: is a response to ether; is a response to alcohol; is a response to ketone; is a response to nitrogen compound
Child terms with annotated genes: cellular response to rapamycin (4)
Aspect: biological process
Evidence codes: IEA electronic annotation; IMP mutant phenotype; ISO sequence orthology

Genes annotated directly (4):
- Foxp3 (forkhead box P3): involved in, IEA
- Hnrnpd (heterogeneous nuclear ribonucleoprotein D): involved in, ISO
- Ifitm5 (interferon induced transmembrane protein 5): acts upstream of or within, IMP PMID:33273604
- Lipa (lipase A, lysosomal acid type): acts upstream of or within, IMP PMID:25807535

Further genes annotated to more specific terms (4):
Arpc2, Golph3, Hnf1a, Larp1
